Compound: 1,2,3-TRICHLOROPROPANE
Species: Homo sapiens
Database: DSigDB
Evidence: PubChem bioassay activity

Targets (1):
- ESR1 (estrogen receptor 1): Potency 54.4827 uM
